oocyte/zygote/embryo maturation arrest 17
Homo sapiens, Rat Genome Database disease ontology annotations

An oocyte/zygote/embryo maturation arrest that is characterized by female infertility due to arrest of the embryo after the first rounds of cleavage or failure to establish pregnancy after implantation and that has material basis in homozygous or compound heterozygous mutation in the KPNA7 gene on chromosome 7q22.1.

Identifier: DOID:0061319
Synonyms: KPNA7-related condition; OZEMA17
Parent terms: is a autosomal recessive disease; is a oocyte/zygote/embryo maturation arrest; is a Female Infertility
Evidence codes: IAGP association of genotype and phenotype

Genes annotated directly (1):
- KPNA7 (karyopherin subunit alpha 7): IAGP from ClinVar; IAGP from OMIM; IAGP from ClinVar PMID:17576681; 2 more
